Relations of Homo sapiens SNX20 in curated interaction databases, through Pathway Commons

SNX20 interacts with AHCYL2 (IntAct/BioGRID) [PMID 28514442, 33961781]; ALAS1 (IntAct/BioGRID) [PMID 25416956]; BAG3 (BioGRID) [PMID 33961781]; BDNF (IntAct) [PMID 32814053]; DIRAS1 (IntAct/BioGRID) [PMID 28514442, 33961781]; ENOSF1 (IntAct/BioGRID) [PMID 28514442, 33961781]; FAM9B (IntAct/BioGRID) [PMID 25416956, 31515488]; GMCL1 (IntAct/BioGRID) [PMID 25416956]; HCCS (IntAct/BioGRID) [PMID 28514442, 33961781]; HSPA2 (BioGRID) [PMID 33961781]; HSPA4 (IntAct/BioGRID) [PMID 28514442]; HSPA8 (IntAct/BioGRID) [PMID 28514442, 33961781]; JMJD4 (IntAct/BioGRID) [PMID 28514442, 33961781]; KLHL12 (IntAct/BioGRID/HPRD) [PMID 16189514, 25416956, 32296183]; MAGEA11 (IntAct/BioGRID/HPRD) [PMID 16189514, 25416956, 32296183]; PECAM1 (IntAct) [PMID 32814053]; PSMD7 (IntAct/BioGRID) [PMID 28514442]; SELPLG (IntAct) [PMID 18196517]; SERPINH1 (IntAct) [PMID 32814053]; SIRT5 (BioGRID) [PMID 33961781]; SPDEF (IntAct/BioGRID) [PMID 32296183]; TACC3 (IntAct/BioGRID) [PMID 25416956]; TFIP11 (IntAct/BioGRID) [PMID 25416956, 31515488]; TGFBR2 (IntAct) [PMID 32814053]; VIM (IntAct) [PMID 32814053].
SNX20 interacts with VPS13B (IntAct/BioGRID) [PMID 28514442, 33961781].